Organism: Mus musculus
Source: Gene Ontology annotations
Aspect: biological process
Evidence codes: IGI genetic interaction

Genes annotated directly (2):
- Foxp1 (forkhead box P1): acts upstream of or within, IGI with Agr2 PMID:22675208; IGI with Foxp4 PMID:22675208
- Foxp4 (forkhead box P4): acts upstream of or within, IGI with Agr2 PMID:22675208; IGI with Foxp1 PMID:22675208

GO term: regulation of lung goblet cell differentiation
Any process that modulates the frequency, rate or extent of lung goblet cell differentiation.
Identifier: GO:1901249
Synonyms: regulation of pulmonary goblet cell differentiation
Parent terms: is a regulation of epithelial cell differentiation
Regulates: regulates lung goblet cell differentiation
Child terms with annotated genes: negative regulation of lung goblet cell differentiation (2)
